Organism: Schizosaccharomyces pombe
Source: Gene Ontology annotations
Aspect: biological process
Evidence codes: IEA electronic annotation

Genes annotated directly (1):
- cdc25 (protein tyrosine phosphatase Cdc25): involved in, IEA

Further genes annotated to more specific terms (20):
sid2, zds1, dnt1, cdc13, pyp3, plo1, cdr2, fin1, wis1, syt22, arf6, sty1, ark1, ssp1, ppk18, csk1, tor1, igo1, sin1, cdr1

GO term: positive regulation of cell cycle G2/M phase transition
Any signaling pathway that activates or increases the activity of a cell cycle cyclin-dependent protein kinase to modulate the switch from G2 phase to M phase of the cell cycle.
Identifier: GO:1902751
Synonyms: up regulation of cell cycle G2/M phase transition; up-regulation of cell cycle G2/M phase transition; upregulation of cell cycle G2/M phase transition
Parent terms: is a positive regulation of cell cycle phase transition; is a regulation of cell cycle G2/M phase transition
Regulates: positively regulates cell cycle G2/M phase transition
Child terms with annotated genes: positive regulation of G2/M transition of mitotic cell cycle (21); positive regulation of G2/MI transition of meiotic cell cycle (1)
